# spontaneous abortion

Organism: Homo sapiens
Source: Harmonizome dataset HPO Gene-Disease Associations
Set type: phenotype
Association: gene-phenotype associations by mapping disease genes to disease phenotypes
Measurement: association by data aggregation

A pregnancy that ends at a stage in which the fetus is incapable of surviving on its own, defined as the spontaneous loss of a fetus before the 20th week of pregnancy. (Human Phenotype Ontology, HP_0005268)

Genes (11):
FGA FGB FGG HOXA13 HTR1A JAK2 MGP MPL SYCP3 THPO XIST

Link: http://compbio.charite.de/hpoweb/showterm?id=HP:0005268
